# blepharocheilodontic syndrome

Organism: Homo sapiens
Source: GenCC gene-disease validity submissions

Genes (2):
- CDH1 (cadherin 1): supportive (autosomal dominant, Orphanet) PMID:28301459
- CTNND1 (catenin delta 1): supportive (autosomal dominant, Orphanet) PMID:28301459

Identifier: MONDO:0007339
